# BI-78D3

Organism: Homo sapiens
Source: Probes & Drugs

Targets (5):
- MAPK1 (mitogen-activated protein kinase 1): biochemical pActivity 5.64
- MAPK10 (mitogen-activated protein kinase 10): biochemical pActivity 6.9
- MAPK8 (mitogen-activated protein kinase 8): biochemical pActivity 6.55
- MAPK9 (mitogen-activated protein kinase 9): biochemical pActivity 5.09
- REP: biochemical pActivity 6.52
